Organism: Caenorhabditis elegans
Source: WormEnrichr library GO Biological Process GeneRIF Predicted zscore
Set type: genes predicted for the term from their co-expression with genes already linked to it

Genes (200):
act-2, ani-1, apc-1, apr-1, aspm-1, athp-1, athp-2, attf-2, bltp-2, bmk-1, brf-1, bub-3, C08F8.3, C32D5.10, C49F5.6, C50B6.3, C50F2.2, capg-1, capg-2, ccep-97, cdc-5L, cdk-1, cdl-1, cdt-2, ced-9,
cfp-1, citk-1, citk-2, clsp-1, crml-1, ctf-4, cyb-1, cyk-4, D1044.6, ddx-17, dnsn-1, dpl-1, dpy-28, drsh-1, dscc-1, dsh-2, dut-1, ect-2, efl-1, emb-5, ergo-1, eri-1, F10E9.3, F12F6.1, F23D12.2,
F26G1.1, F40F8.11, F46B6.5, fcd-2, fzy-1, gei-6, gld-3, gldr-2, glp-1, gon-4, gsox-1, hat-1, hcf-1, hcp-1, hcp-2, hcp-4, hcp-6, hel-1, him-1, him-17, hira-1, hrpf-2, hsr-9, icp-1, ifet-1,
imb-2, isw-1, jhdm-1, kle-2, klp-19, knl-1, lag-1, lex-1, lin-35, lin-53, lin-54, lin-65, lsd-1, mat-1, mbtr-1, mcd-1, mcm-10, mcm-2, mcm-3, mcm-4, mcm-6, mcm-7, meg-3, meg-4, mel-28,
mes-4, mig-5, mip-2, mre-11, mtm-3, nasp-2, ndc-80, nefr-1, nemp-1, nmy-2, nop-1, npp-10, npp-14, npp-15, npp-21, npp-3, npp-5, npp-6, npp-8, orc-1, orc-4, pash-1, patr-1, pbrm-1, pcmd-1,
pcn-1, phf-10, pig-1, plk-1, pola-1, pold-1, pole-1, ppm-1.D, pqn-59, pri-1, prp-8, R09A8.2, rae-1, rcor-1, rif-1.1, rnr-1, rod-1, rpa-1, rsa-2, sas-1, scc-1, scc-3, sdc-1, set-21, sftb-1,
sin-3, skp-1, smc-3, smc-4, smc-6, smgl-2, smrd-1, sna-2, snpc-4, spd-2, spd-5, spt-16, spt-5, srgp-1, sumv-1, sup-17, sur-2, swsn-2.2, swsn-4, swsn-7, T19H12.2, T24D1.2, tba-1, tba-2, tbb-1,
tim-1, tlk-1, top-2, trcs-2, ubq-1, ubr-5, ulp-1, ulp-2, unc-59, unc-71, usp-48, vrk-1, W04A8.6, wapl-1, wdr-5.1, wdr-5.3, wee-1.3, xpo-1, Y119C1A.1, Y24F12A.1, Y48G1C.8, Y77E11A.7, zen-4, zyg-12, zyg-9

Set: chromatin assembly (GO:0031497)
